# decreased RNA level during cellular response to copper ion starvation during spore germination

Organism: Schizosaccharomyces pombe
Source: PomBase single-locus phenotype annotations

A cell phenotype observed in the vegetative growth phase of the life cycle in which the amount of RNA measured in a cell during a cellular response to copper ion starvation is lower than normal during spore germination. Total RNA or a specific RNA may be affected.

Genes whose perturbation gives this phenotype (1):
- cuf1 (Cu-sensing transcription factor Cuf1): cuf1delta (deletion, gel electrophoresis) PMID:28572514

Identifier: FYPO:0006210
Synonyms: decreased RNA level during cellular response to copper ion depletion during spore germination; decreased RNA level during cellular response to copper ion deprivation during spore germination; decreased RNA level during cellular response to copper starvation during spore germination; decreased RNA level during copper ion starvation during spore germination; decreased transcript level during cellular response to copper ion starvation during spore germination; reduced RNA level during cellular response to copper ion starvation during spore germination
Parent terms: is a decreased RNA level during cellular response to copper ion starvation during vegetative growth
